# congenital hypomyelinating neuropathy 2

Organism: Homo sapiens
Source: Alliance of Genome Resources disease annotations
Evidence codes: IAGP association of genotype and phenotype; IEA electronic annotation

A congenital hypomyelinating neuropathy that has material basis in heterozygous mutation in the MPZ gene on chromosome 1q23.

Associated genes (1):
- MPZ (myelin protein zero): implicated via orthology, IEA based on Mpz (Mmu) | implicated, IAGP

Identifier: DOID:0070679
Synonyms: CHN2
Parent terms: is a autosomal dominant disease; is a congenital hypomyelinating neuropathy
